# SYNJ2

Organism: Homo sapiens
Source: Harmonizome dataset Pathway Commons Protein-Protein Interactions
Set type: interacting protein
Association: protein-protein associations from low-throughput or high-throughput protein-protein interaction data
Measurement: association by data aggregation

synaptojanin 2. The gene is a member of the inositol-polyphosphate 5-phosphatase family. The encoded protein interacts with the ras-related C3 botulinum toxin substrate 1, which causes translocation of the encoded protein to the plasma membrane where it inhibits clathrin-mediated endocytosis. Alternative splicing results in multiple transcript variants. [provided by RefSeq, May 2010] (NCBI Entrez Gene Database, 8871)

Genes (25):
- ABL1 (ABL proto-oncogene 1, non-receptor tyrosine kinase)
- CAPZA2 (capping actin protein of muscle Z-line subunit alpha 2)
- CD2AP (CD2 associated protein)
- CLINT1 (clathrin interactor 1)
- CLTC (clathrin heavy chain)
- FYN (FYN proto-oncogene, Src family tyrosine kinase)
- GRB2 (growth factor receptor bound protein 2)
- ITSN1 (intersectin 1)
- ITSN2 (intersectin 2)
- KCTD10 (potassium channel tetramerization domain containing 10)
- KIF23 (kinesin family member 23)
- NCK1 (NCK adaptor protein 1)
- PARP2 (poly(ADP-ribose) polymerase 2)
- PIK3R1 (phosphoinositide-3-kinase regulatory subunit 1)
- RAC1 (Rac family small GTPase 1)
- RACGAP1 (Rac GTPase activating protein 1)
- RTKN2 (rhotekin 2)
- SFN (stratifin)
- SH3D19 (SH3 domain containing 19)
- SH3GL2 (SH3 domain containing GRB2 like 2, endophilin A1)
- SH3KBP1 (SH3 domain containing kinase binding protein 1)
- SHCBP1 (SHC binding and spindle associated 1)
- SRC (SRC proto-oncogene, non-receptor tyrosine kinase)
- SYNJ2BP (synaptojanin 2 binding protein)
- UBC (ubiquitin C)

Link: http://www.ncbi.nlm.nih.gov/gene/8871
